Organism: Homo sapiens
Source: Harmonizome dataset DGIdb Drug Targets 2026
Set type: drug
Association: protein-drug associations by data aggregation and curation
Measurement: association by data aggregation

Genes (165):
XPC, SP3, FANCD2, GSTA2, ETFB, SETD4, SLC13A3, CKM, SLC22A17, KRT20, AKR7A2, TMEM43, SLCO6A1, GPX3, TAF1, SRI, SDHB, CYBA, SLCO4C1, PPM1D, LRP1B, HAS3, PPP1R13L, ZEB1, CLCN6,
ERCC2, POLR1G, YWHAG, GSTM3, MTHFD1, MSH2, GALNT14, H2AX, SLC22A7, FASLG, MYB, ABCC10, HFE, CYP2J2, S100A4, GADD45A, ABCC5, ALDH3A1, KLC3, FCGR2A, GABPA, RALBP1, CAST, ERCC1, COL1A2,
IL11, SERPINA6, MTR, IGHMBP2, AKR1C3, XRCC1, DOK5, BMP7, CPT1A, SOD2, ABCA1, DNMT3A, TET2, UGCG, ABCB11, ABCC9, PNPLA3, ABCC3, GATA3, CYP7B1, TPMT, SLC15A1, MYOD1, CDKN1B, TOP2A,
EDN1, UGT1A5, AGT, GPR35, GSR, XIAP, AFP, NQO1, FCGR3A, FASN, E2F1, PLA2G1B, NT5E, GGT1, CCND1, LPL, ABCC4, FCGR3B, MGMT, STAT6, TOP2B, CYP1B1, CYP1A1, DNMT1, ALK,
GSTP1, TGFB1, BIRC5, ATM, XDH, TGM2, PLG, BAX, CASP3, TP53, UGT1A1, RARA, CHEK1, MAPK14, NR1I2, BRCA1, ABCC1, NTRK2, TOP1, SNCA, KMT2A, ABCG2, SRC, SLCO1B1, APAF1,
BCL2, RPSA, HSP90AB1, ABCB1, BDNF, PIK3CA, PIK3CB, PAX8, CYP2C19, NR1H4, WRN, RXRA, PIK3CG, G6PD, BLM, THRB, BRAF, FLT3, PPARD, HSP90AA1, POLH, RECQL, APEX1, POLB, MAPK1,
USP1, CYP2C9, SMAD3, ESR1, ATXN2, POLK, NFE2L2, CYP1A2, CYP3A4, CYP2D6, BAZ2B, IDH1, MAPT, EHMT2, AR

Gene list: DOXORUBICIN HYDROCHLORIDE
Link: https://dgidb.org/results?searchType=drug&searchTerms=DOXORUBICIN HYDROCHLORIDE
